microRNA set: Liver
Species: Rattus norvegicus
Database: miEAA, Published expressed tissue mature

microRNAs (252):
rno-miR-202-5p, rno-miR-196c-5p, rno-miR-26a-5p, rno-miR-223-3p, rno-miR-203a-3p, rno-miR-3559-5p, rno-miR-193a-3p, rno-miR-144-3p, rno-miR-450a-5p, rno-miR-542-5p, rno-miR-30a-5p, rno-miR-500-3p, rno-miR-539-5p, rno-let-7c-5p, rno-miR-350, rno-miR-186-5p, rno-miR-324-3p, rno-miR-362-3p, rno-miR-3544, rno-miR-194-3p, rno-miR-369-3p, rno-miR-125b-5p, rno-miR-148b-3p, rno-miR-126a-3p, rno-miR-29a-5p,
rno-miR-191a-3p, rno-miR-133b-3p, rno-miR-195-5p, rno-miR-26b-5p, rno-miR-92b-3p, rno-miR-433-5p, rno-miR-466b-5p, rno-miR-31a-3p, rno-miR-33-5p, rno-miR-30d-3p, rno-miR-3580-3p, rno-miR-10b-5p, rno-miR-150-5p, rno-miR-181c-5p, rno-miR-29c-5p, rno-miR-188-5p, rno-miR-200a-3p, rno-miR-125a-5p, rno-miR-3549, rno-miR-18a-5p, rno-miR-181d-5p, rno-miR-143-3p, rno-miR-204-5p, rno-miR-352, rno-miR-129-2-3p,
rno-miR-347, rno-miR-322-3p, rno-miR-93-5p, rno-miR-1188-3p, rno-miR-100-5p, rno-miR-15b-5p, rno-miR-378a-3p, rno-miR-98-5p, rno-miR-196b-5p, rno-miR-30d-5p, rno-miR-483-3p, rno-miR-122-5p, rno-miR-322-5p, rno-miR-466b-3p, rno-let-7e, rno-miR-466b-2-3p, rno-miR-384-3p, rno-miR-743a-3p, rno-miR-300-5p, rno-miR-3573-3p, rno-miR-135a-5p, rno-miR-378a-5p, rno-miR-511-3p, rno-miR-505-5p, rno-miR-338-3p,
rno-miR-425-5p, rno-miR-92a-3p, rno-miR-144-5p, rno-miR-30c-2-3p, rno-miR-29c-3p, rno-miR-484, rno-miR-3562, rno-let-7i, rno-miR-20b-5p, rno-miR-142-3p, rno-miR-126a-5p, rno-miR-103-3p, rno-miR-326-3p, rno-miR-106b-5p, rno-miR-190a-3p, rno-miR-3558-3p, rno-miR-130a-3p, rno-miR-487b-3p, rno-miR-674-3p, rno-miR-376b-5p, rno-miR-152-3p, rno-miR-532-5p, rno-miR-320-3p, rno-miR-185-5p, rno-miR-471-5p,
rno-miR-429, rno-miR-181b-5p, rno-miR-221-3p, rno-miR-3593-3p, rno-miR-199a-5p, rno-miR-30c-1-3p, rno-miR-146b-5p, rno-miR-17-5p, rno-miR-802-5p, rno-miR-340-3p, rno-miR-140-3p, rno-let-7a-1-3p, rno-miR-652-5p, rno-miR-296-5p, rno-miR-532-3p, rno-miR-345-3p, rno-miR-423-5p, rno-miR-150-3p, rno-miR-10a-5p, rno-miR-24-3p, rno-let-7b, rno-miR-22-3p, rno-miR-34c-5p, rno-miR-145-5p, rno-miR-23a-3p,
rno-miR-202-3p, rno-miR-30e-3p, rno-miR-582-5p, rno-miR-210-3p, rno-miR-483-5p, rno-miR-128-3p, rno-miR-23b-3p, rno-miR-652-3p, rno-miR-99b-5p, rno-miR-30c-5p, rno-miR-455-5p, rno-miR-125a-3p, rno-let-7d-3p, rno-miR-26b-3p, rno-miR-499-5p, rno-miR-34a-5p, rno-miR-199a-3p, rno-miR-211-3p, rno-miR-129-1-3p, rno-miR-15b-3p, rno-let-7a-5p, rno-miR-27b-3p, rno-let-7f-5p, rno-miR-142-5p, rno-miR-324-5p,
rno-miR-196a-5p, rno-miR-181a-1-3p, rno-miR-181a-5p, rno-miR-140-5p, rno-miR-29b-3p, rno-miR-34b-5p, rno-miR-192-3p, rno-miR-16-5p, rno-miR-1-5p, rno-miR-667-3p, rno-miR-331-5p, rno-miR-301a-3p, rno-miR-361-3p, rno-miR-30b-5p, rno-miR-409a-3p, rno-miR-136-5p, rno-miR-335, rno-let-7b-3p, rno-miR-192-5p, rno-miR-598-3p, rno-miR-1249, rno-miR-154-5p, rno-miR-22-5p, rno-miR-200c-3p, rno-miR-2985,
rno-miR-361-5p, rno-let-7c-1-3p, rno-miR-1224, rno-miR-375-3p, rno-miR-214-3p, rno-miR-20a-3p, rno-miR-20a-5p, rno-miR-331-3p, rno-miR-200b-3p, rno-miR-139-5p, rno-miR-122-3p, rno-miR-107-3p, rno-miR-290, rno-miR-218a-5p, rno-miR-139-3p, rno-miR-211-5p, rno-miR-328a-3p, rno-miR-101a-3p, rno-miR-29a-3p, rno-miR-30a-3p, rno-miR-190a-5p, rno-miR-19b-3p, rno-miR-32-5p, rno-miR-672-5p, rno-miR-497-5p,
rno-miR-30b-3p, rno-miR-219a-5p, rno-miR-664-3p, rno-miR-340-5p, rno-miR-582-3p, rno-miR-362-5p, rno-miR-30e-5p, rno-miR-31a-5p, rno-miR-547-3p, rno-miR-183-5p, rno-miR-298-5p, rno-miR-21-5p, rno-miR-542-3p, rno-miR-337-3p, rno-miR-451-5p, rno-miR-135b-5p, rno-miR-208a-5p, rno-miR-384-5p, rno-miR-1949, rno-miR-194-5p, rno-miR-345-5p, rno-miR-449a-5p, rno-miR-25-3p, rno-miR-27a-3p, rno-miR-3584-5p,
rno-miR-99a-5p, rno-miR-96-5p, rno-miR-505-3p, rno-miR-7a-1-3p, rno-miR-369-5p, rno-miR-342-3p, rno-miR-7a-5p, rno-miR-193a-5p, rno-miR-3085, rno-miR-702-3p, rno-miR-99a-3p, rno-miR-146a-5p, rno-miR-3547, rno-miR-212-3p, rno-miR-101b-3p, rno-let-7d, rno-miR-872-5p, rno-miR-19a-3p, rno-miR-3588, rno-miR-224-5p, rno-miR-365-3p, rno-miR-494-3p, rno-miR-151-5p, rno-miR-7b, rno-miR-455-3p,
rno-miR-28-5p, rno-miR-203b-3p
